Organism: Xenopus tropicalis
Source: Gene Ontology annotations
Aspect: molecular function
Evidence codes: IBA biological aspect of ancestor

Genes annotated directly: enables, IBA (4):
- grhpr
- LOC100498522 (probable 2-ketogluconate reductase)
- grhpr.2
- LOC594879

GO term: glyoxylate reductase (NADPH) activity
Catalysis of the reaction: glycolate + NADP+ = glyoxylate + NADPH + H+.
Identifier: GO:0030267
Parent terms: is a glyoxylate reductase activity
